# positive regulation of blood-brain barrier permeability (GO:1905605)

Organism: Homo sapiens
Source: miEAA, GO Annotations indirect mature

microRNAs (135):
- hsa-let-7b-5p
- hsa-let-7e-5p
- hsa-miR-103a-3p
- hsa-miR-105-5p
- hsa-miR-107
- hsa-miR-1207-3p
- hsa-miR-1228-5p
- hsa-miR-124-3p
- hsa-miR-1249-5p
- hsa-miR-1285-3p
- hsa-miR-1295a
- hsa-miR-132-3p
- hsa-miR-1321
- hsa-miR-149-3p
- hsa-miR-155-5p
- hsa-miR-15a-3p
- hsa-miR-17-5p
- hsa-miR-184
- hsa-miR-1915-3p
- hsa-miR-192-5p
- hsa-miR-193b-3p
- hsa-miR-194-5p
- hsa-miR-203a-3p
- hsa-miR-212-3p
- hsa-miR-212-5p
- hsa-miR-215-5p
- hsa-miR-216b-3p
- hsa-miR-299-3p
- hsa-miR-301a-5p
- hsa-miR-301b-5p
- hsa-miR-3148
- hsa-miR-3173-3p
- hsa-miR-3187-5p
- hsa-miR-3190-3p
- hsa-miR-324-3p
- hsa-miR-329-3p
- hsa-miR-335-5p
- hsa-miR-340-5p
- hsa-miR-345-5p
- hsa-miR-34a-5p
- hsa-miR-34c-5p
- hsa-miR-3609
- hsa-miR-362-3p
- hsa-miR-378g
- hsa-miR-379-3p
- hsa-miR-383-3p
- hsa-miR-3941
- hsa-miR-411-3p
- hsa-miR-4270
- hsa-miR-4293
- hsa-miR-4305
- hsa-miR-4314
- hsa-miR-4323
- hsa-miR-4433a-3p
- hsa-miR-4434
- hsa-miR-4441
- hsa-miR-4486
- hsa-miR-4491
- hsa-miR-4510
- hsa-miR-4516
- hsa-miR-4531
- hsa-miR-4657
- hsa-miR-4717-5p
- hsa-miR-4728-5p
- hsa-miR-4731-3p
- hsa-miR-4739
- hsa-miR-4755-3p
- hsa-miR-4756-5p
- hsa-miR-4768-3p
- hsa-miR-4777-5p
- hsa-miR-4786-5p
- hsa-miR-4799-5p
- hsa-miR-4801
- hsa-miR-4802-3p
- hsa-miR-5189-5p
- hsa-miR-518d-5p
- hsa-miR-518e-5p
- hsa-miR-518f-5p
- hsa-miR-519a-5p
- hsa-miR-519b-5p
- hsa-miR-519c-5p
- hsa-miR-520c-5p
- hsa-miR-522-5p
- hsa-miR-523-5p
- hsa-miR-526a-5p
- hsa-miR-548ac
- hsa-miR-548ae-3p
- hsa-miR-548ah-3p
- hsa-miR-548ah-5p
- hsa-miR-548aj-3p
- hsa-miR-548am-3p
- hsa-miR-548aq-3p
- hsa-miR-548az-5p
- hsa-miR-548bb-3p
- hsa-miR-548c-3p
- hsa-miR-548d-3p
- hsa-miR-548h-3p
- hsa-miR-548j-3p
- hsa-miR-548t-5p
- hsa-miR-548x-3p
- hsa-miR-548z
- hsa-miR-5579-5p
- hsa-miR-5582-3p
- hsa-miR-5692a
- hsa-miR-5700
- hsa-miR-5703
- hsa-miR-5704
- hsa-miR-576-3p
- hsa-miR-603
- hsa-miR-612
- hsa-miR-6124
- hsa-miR-6127
- hsa-miR-6129
- hsa-miR-6130
- hsa-miR-6133
- hsa-miR-615-3p
- hsa-miR-6746-5p
- hsa-miR-6754-5p
- hsa-miR-6760-5p
- hsa-miR-6764-5p
- hsa-miR-6770-5p
- hsa-miR-6771-3p
- hsa-miR-6785-5p
- hsa-miR-6797-5p
- hsa-miR-6833-5p
- hsa-miR-6849-3p
- hsa-miR-6860
- hsa-miR-6878-5p
- hsa-miR-6883-5p
- hsa-miR-6891-5p
- hsa-miR-7113-5p
- hsa-miR-7154-3p
- hsa-miR-802
- hsa-miR-8062
- hsa-miR-8485
